Gene list: chromatoid body
Species: Homo sapiens
Database: Harmonizome dataset GO Cellular Component Annotations 2023
Description: A ribonucleoprotein complex found in the cytoplasm of male germ cells, composed of exceedingly thin filaments that are consolidated into a compact mass or into dense strands of varying thickness that branch to form an irregular network. Contains mRNAs, miRNAs, and protein components involved in miRNA processing (such as Argonaute proteins and the endonuclease Dicer) and in RNA decay (such as the decapping enzyme DCP1a and GW182). (Gene Ontology, GO_0033391)
Link: http://amigo.geneontology.org/amigo/term/GO:0033391
Set type: cellular component
Association: gene-cellular component associations from curated gene annotations
Measurement: association by literature curation

Genes (9):
- BMAL1 (basic helix-loop-helix ARNT like 1)
- CLOCK (clock circadian regulator)
- DDX25 (DEAD-box helicase 25)
- PIWIL1 (piwi like RNA-mediated gene silencing 1)
- PIWIL2 (piwi like RNA-mediated gene silencing 2)
- SMG1 (SMG1 nonsense mediated mRNA decay associated PI3K related kinase)
- TDRD5 (tudor domain containing 5)
- TDRD6 (tudor domain containing 6)
- TDRD7 (tudor domain containing 7)
